# TMEM30A

Organism: Homo sapiens
Source: Enrichr library BioPlex 2017
Set type: proteins that physically interact with the named protein or belong to its complex
Resource: http://bioplex.hms.harvard.edu/

Genes (33):
CDC50B, GRAMD1A, SARAF, CD1E, RNF149, DHRS7, CGRRF1, HLA-B, APP, TMEM67, CHRNA5, SMPD2, CYB5R1, MR1, HLA-C, TMED7, SEC11C, UPK3BL1, EPHX1, PRXL2A, BACE2, EDEM2, PON2, STK17B, ANTXR1,
ACVR2B, LSR, TMX4, TEX264, MTARC1, CNNM1, TMED3, TMPPE
